# DIRITHROMYCIN

Organism: Homo sapiens
Source: Probes & Drugs

Targets (4):
- KMT2A (lysine methyltransferase 2A): biochemical pActivity 4.7
- PTGS1 (prostaglandin-endoperoxide synthase 1): biochemical pActivity 5.02
- MEN1 (menin 1): biochemical pActivity 4.7
- LMNA (lamin A/C): biochemical pActivity 4.45
